Organism: Mus musculus
Source: Enrichr library ChEA 2022
Set type: target genes near binding peaks of a transcription factor in ChIP experiments
Resource: https://maayanlab.cloud/chea3/

Genes (1238):
Aacs, Aanat, Abcb8, Abcc5, Abhd11, Abi3, Abt1, Acads, Acbd4, Acin1, Acot7, Acot8, Acot9, Acp5, Actb, Actg1, Actn1, Actr6, Acvr2b, Ada, Adam19, Adamts4, Adcy4, Adh5, Adm,
Adora1, Adprh, Adrb1, Afmid, Agpat5, Agtrap, Ahnak, Ak1, Akap1, Akap12, Alad, Alg9, Alkbh2, Als2, Amh, Amotl2, Anapc11, Anapc13, Anapc2, Angel2, Ankrd10, Ankrd13a, Ankrd37, Ankrd53, Anln,
Anp32a, Anxa2, Anxa5, Anxa7, Aox1, Ap1m1, Ap2b1, Ap3b2, Apoa2, Apoc1, Apoe, Aprt, Aqp5, Arhgap1, Arhgap12, Arhgap22, Arhgap26, Arhgap28, Arhgap30, Arhgef10, Arhgef18, Arid3a, Arl15, Arl4c, Arl6ip1,
Arl8a, Armc5, Armc6, Arnt, Arrdc2, Arrdc5, Artn, Arv1, Ascl2, Ass1, Asxl1, Atf2, Atf3, Atf4, Atf7ip, Atg4d, Atg7, Atn1, Atoh1, Atp1b1, Atp2a3, B3galt6, B3gnt2, B3gnt4, B3gnt5,
B3gnt7, B4galnt4, B4galt3, B4galt5, Baiap2, Bak1, Banp, Bcar1, Bcar3, Bcat2, Bccip, Bcl3, Bdnf, Birc6, Bloc1s1, Bmf, Bmp4, Bmp8a, Bola2, Brd8, Brip1, Brwd1, Btg2, Cables2, Cacna1a,
Cacna2d3, Cacnb1, Cad, Calm3, Calr, Calu, Camk1d, Camk2b, Camk2n1, Capn10, Capn2, Capn5, Capns1, Carhsp1, Casp8ap2, Casq2, Cbr3, Cbx1, Cbx3, Cbx4, Cbx5, Cbx7, Cc2d1b, Ccdc25, Ccdc38,
Ccdc77, Ccdc83, Cchcr1, Ccl27a, Ccnl1, Ccr6, Cct4, Cct6a, Cd109, Cd151, Cd164, Cd37, Cd38, Cd55, Cd80, Cd82, Cd9, Cdc37l1, Cdc42bpb, Cdc42ep2, Cdc42ep3, Cdc7, Cdca5, Cdca7, Cdk5,
Cdk5rap2, Cdkl2, Cdkn1a, Cdkn1b, Cdkn1c, Cdkn2c, Cdx1, Cenph, Cenpl, Cenpt, Cept1, Cfap263, Cfc1, Cfdp1, Cfl1, Chaf1a, Chd9, Chl1, Chml, Chmp2a, Chrnb4, Chst10, Chst3, Cic, Cish,
Ckap2l, Ckb, Cks1b, Clcn6, Cldn14, Cldn4, Cldn7, Clic1, Cln3, Clns1a, Clpb, Clptm1, Cltc, Cmtm1, Cmtm3, Cmtm6, Cnga1, Cnih3, Cnih4, Cnot7, Cntnap1, Cobl, Cog1, Col4a1, Col4a2,
Comt, Cops5, Cops8, Coq10b, Coq4, Coq5, Coro1c, Cox5a, Cpsf1, Cpt1a, Creb3, Crip1, Cripto, Crkl, Crtap, Cryzl1, Csnk1a1, Csnk1g1, Csnk1g2, Cspg4, Csrp1, Csrp2, Cst3, Cstb, Ctdsp1,
Ctnna1, Ctsw, Cttnbp2nl, Cul7, Cxcl12, Cxcl14, Cxcl16, Cyb5b, Cyb5r1, Cygb, Cyp20a1, Cyp27b1, Cyp2s1, Dab1, Dalrd3, Dars2, Dbf4, Dctd, Dctn2, Dcun1d3, Ddah2, Ddb1, Ddx19b, Ddx5, Def6,
Dennd2c, Depdc1b, Derl2, Dgka, Dhodh, Dhps, Dhx35, Dido1, Dixdc1, Dkkl1, Dll4, Dnajb1, Dnpep, Dock1, Dohh, Dpagt1, Dpys, Dpysl2, Dpysl5, Dsg2, Dst, Dstn, Dusp6, Dync1i2, Dynll1,
Dyrk3, E2f4, E4f1, Ebf1, Ech1, Echdc2, Ect2, Eef1a1, Eef2k, Efemp2, Efna5, Efnb3, Egr1, Eif1, Eif2a, Eif2d, Eif4a2, Eif5b, Elf3, Ell, Elmo1, Emilin1, Emp1, Emp2, En2,
Eno1, Eno3, Enpp4, Eomes, Epb41l1, Nbl1, Epb41l4a, Epb41l5, Epha2, Epha4, Ephb3, Ephx2, Esco2, Espn, Etfb, Etnk2, Evx1, Evx2, Ewsr1, Exosc5, Ezh1, F2rl1, Faah, Fabp5, Faf1, Fahd1,
Farp2, Fbln1, Fbxl19, Fbxl8, Fbxo15, Fbxo27, Fbxo31, Fbxo39, Fcho2, Fev, Fgf18, Fkbp5, Flad1, Flrt2, Fmnl1, Fn1, Fosl1, Foxb1, Foxd3, Foxred2, Frat1, Fscn1, Fubp3, Fxyd1, Fxyd4,
Fxyd7, Fzd10, Fzr1, Gabarap, Gabarapl2, Gabbr1, Gad1, Gak, Gapdh, Gata3, Gatad2a, Gbx2, Gcgr, Gclc, Gdf15, Gdpd5, Gfer, Gfpt2, Gfra2, Gga2, Gipc1, Gipc2, Git2, Gjb4, Gjb5,
Glcci1, Gltp, Glul, Gmfg, Gmnn, Gmpr2, Gna11, Gna13, Gnai3, Gnb2, Gngt2, Gnpda1, Got1l1, Gpa33, Gpc1, Gpd1l, Gpd2, Gpr135, Gpr139, Gpr152, Gpr84, Gprc5a, Gprc5c, Gpx1, Grhl3,
Grin2a, Grpel2, Grsf1, Grtp1, Gsg1, Gsk3b, Gstm1, Gtf2a1, Gtf2i, Gtpbp6, Hagh, Hand1, Hand2, Has3, Hcfc1, Hck, Ppox, Hdac10, Hdac5, Hdlbp, Hdc, Helz, Hes1, Hexb, Hexim1,
Hic2, Hint1, Hmga2, Hook2, Hoxa13, Hoxa7, Hoxa9, Hoxb13, Hoxb4, Hoxb7, Hoxc12, Hoxc5, Hoxc6, Hoxd10, Hoxd9, Hps3, Hrc, Hrk, Hs3st3b1, Hs6st1, Hsf4, Hsp90aa1, Hspa1a, Hspa1b, Hspa1l,
Hspa2, Hspa4l, Hspb8, Htra1, Hyal1, Hyal2, Hyal3, Icam1, Id2, Idh1, Ier2, Ifi30, Ifitm1, Ifitm2, Ifnar2, Ifrd1, Ift140, Ift20, Igf2, Igf2bp3, Igfbp5, Igsf21, Igsf9, Il1rl2, Il6st,
Imp4, Impdh1, Incenp, Rif1, Ints3, Invs, Ipo9, Iqgap1, Irak3, Irf5, Irf6, Irgq, Irx5, Islr2, Itga3, Itgb3bp, Itpk1, Itpka, Jak3, Jakmip1, Jam2, Jarid2, Junb, Jup, Katnal1,
Katnb1, Kcnc2, Kcnh2, Kcnh3, Kcnh7, Kcnh8, Kcns3, Kctd18, Kctd9, Kif1b, Kif1c, Kif20a, Kif2c, Kif5a, Kif9, Kifc1, Kifc3, Kit, Sco1, Klc4, Klf13, Klf16, Klf2, Klf4, Klf5, Klf8,
Klf9, Klhdc3, Klhl18, Klk1, Krabd3, Krt17, Krt19, Krt8, Krt85, Krtcap2, L1cam, Lactb2, Lamc2, Laptm4a, Lasp1, Ldb1, Lefty1, Lefty2, Leprot, Lfng, Lgals3, Lgi4, Lhb, Lig1, Limk1,
Lman2l, Lmbr1l, Lnpep, Lox, Lrch4, Lrpprc, Lrrc2, Lrrc34, Lrrc59, Lrrc61, Lrrfip1, Lrrn2, Lrsam1, Lsm2, Lsm4, Ltk, Ly6g6c, Ly75, Lyrm1, Lyrm7, Lzts2, Mad1l1, Mad2l2, Mafb, Mall,
Man1b1, Map1lc3b, Map2k7, Map3k1, Mapk6, Mapkapk3, Mapt, Mark2, Mars2, Max, Mboat2, Mcl1, Mcrs1, Mdk, Med11, Mettl1, Mettl4, Mfn2, Mfsd1, Mga, Mgat3, Mgst3, Mib2, Mis12, Mllt11,
Mllt6, Mmp11, Mmp14, Mnat1, Mnt, Mocos, Mos, Morf4l1, Mospd3, Mov10, Mpz, Mpzl1, Mreg, Mrpl13, Mrpl38, Mrpl49, Mrps12, Mrps18b, Msh5, Msh6, Msn, Msx1, Msx2, Mtbp, Mtfr1, Mthfr,
Mtmr9, Mtnr1a, Mtss1, Mus81, Mybbp1a, Mybl1, Mybl2, Mybph, Mycbp, Myl7, Myo1b, Myo5a, Myoz1, Mzf1, Nanog, Nanos3, Ncam1, Nck1, Nck2, Ncor2, Nde1, Ndn, Ndrg1, Ndrg2, Ndufb4,
Ndufs2, Nedd8, Nefl, Nek2, Nek7, Nek8, Nfatc2, Nfatc3, Nfatc4, Nfkbia, Nfyc, Ngfr, Nhej1, Nherf1, Nid1, Nid2, Nif3l1, Nkx1-2, Nkx2-2, Nln, Nmur1, Nnat, Nodal, Nol12, Myc, Nol3,
Nolc1, Notch1, Notch4, Noxo1, Npc2, Npdc1, Npepps, Nphs1, Npr3, Nptxr, Nqo1, Nrm, Nsfl1c, Nucks1, Nudt21, Nup160, Nup43, Nup88, Nupr1, Nusap1, Nutf2, Nvl, Oas2, Ocel1, Ocln,
Ogfod1, Ogt, Oip5, Olig2, Oplah, Opn3, Ormdl2, Osr2, Otud7b, Otx2, Oxct1, Padi2, Pafah2, Pak1ip1, Pak4, Pak6, Panx1, Parp1, Parp14, Parp16, Parp6, Pax6, Pcgf1, Pck2, Pcmt1,
Pcna, Pcp2, Pdcl3, Pde4dip, Pde6a, Pde8a, Pdgfa, Pdia5, Pdik1l, Pdk1, Pdlim5, Pdxk, Pebp1, Pef1, Pex12, Pex13, Pex3, Pfkp, Pfn1, Pgam2, Ggt1, Pgls, Pgm2, Phc1, Phf23,
Phlda2, Phldb1, Phyhd1, Pim1, Pip5k1c, Pipox, Pkd1l3, Pla2g6, Plac9, Plcb3, Plcd1, Plcd3, Plek2, Plekhf1, Plekhf2, Plekhg2, Plekhg3, Plekhh3, Plekhj1, Plod3, Pltp, Pml, Pms2, Pmvk, Pnkp,
Pnpla2, Pofut2, Pold1, Polr3b, Porcn, Pou2f1, Pou4f2, Pou5f1, Ppib, Ppil1, Ppil3, Ppl, Ppm1l, Ppm1m, Ppp1r10, Ppp1r14b, Ppp1r14d, Ppp1r15b, Ppp1r9b, Ppp2r5b, Ppp6c, Prdm8, Prdx2, Prdx4, Prdx5,
Prima1, Prkar1b, Pkd2, Rax, Prmt2, Prokr2, Prr11, Prr13, Psen2, Psph, Ptbp1, Ptch2, Ptges2, Ptgfrn, Ptma, Ptpn12, Ptpn14, Ptpn6, Ptprs, Pum1, Pmp22, Pycard, Pygo2, Rab10, Rab20,
Rab3c, Rab3d, Rab5b, Rab8a, Rabif, Rac3, Racgap1, Rad23a, Raf1, Ralb, Ralbp1, Ranbp17, Rangap1, Rap2a, Rarg, Rasgrp2, Rassf1, Rb1cc1, Rbbp5, Rbks, Rbm14, Rbm3, Rbm38, Rcn1, Rcc1,
Rdh5, Rdx, Reep3, Rest, Ret, Rftn2, Rgma, Rgs19, Rgs20, Rhbdd2, Rhbdd3, Rheb, Rhebl1, Rhof, Ripk1, Ripk3, Rmnd5b, Rnaseh2a, Rnaseh2b, Rnd2, Rnf10, Rnf13, Rnf14, Zfp36, Rnf151,
Rnf38, Rnmt, Robo4, Ror2, Rpa3, Rpain, Rpap1, Rpl10, Rpl12, Rpl13a, Rpl18, Rpl19, Rpl21, Rpl22, Rpl23, Rpl31, Rpl7a, Rpl8, Rplp2, Rpp25, Rprm, Rps11, Rps14, Rps19, Rps2,
Rps26, Rps29, Rrm2b, Rtel1, Rtn1, Rtn3, Rusc2, Rwdd1, Rybp, Cabp1, Sacm1l, Sall1, Sall4, Samd4b, Samm50, Sars2, Satb2, Scn4b, Sdf2l1, Sdf4, Sdhb, Sdhc, Sec14l1, Sema6b, Senp5,
Serinc1, Serpinb5, Spic, Sertad2, Sertad3, Set, Setd5, Sf3a2, Sfn, Sfrp1, Sp5, Sfxn3, Sgcb, Spp1, Sgtb, Sh3bgrl2, Sh3bp1, Sh3gl1, Shc1, Shf, Shroom3, Six2, Six3, Ski, Slbp,
Slc12a4, Slc12a7, Slc12a8, Slc13a2, Slc15a1, Slc18a3, Slc19a3, Slc1a1, Slc1a3, Slc1a4, Slc20a1, Slc25a1, Slc25a10, Slc25a19, Slc25a25, Slc25a36, Slc25a39, Slc25a4, Slc25a40, Slc25a5, Slc26a2, Slc2a3, Slc30a1, Slc30a2, Slc35f2,
Slc35f5, Slc38a2, Slc38a4, Slc39a14, Slc39a4, Slc3a2, Slc44a1, Slc44a2, Slc44a4, Slc4a2, Slc5a6, Slc6a1, Slc6a15, Slc6a7, Slc7a5, Slco4a1, Slco4c1, Slk, Smad7, Smcr8, Smyd2, Snapc2, Snapc3, Snupn, Snx1,
Snx10, Socs2, Sod2, Sorcs2, Sos1, Sox12, Sox13, Sox15, Sox2, Sox30, Sp1, Spata7, Spats1, Sphk2, Spint1, Spred1, Spred2, Spry2, Spry4, Spryd3, Spty2d1, Src, Add1, Srp54a, Ssna1,
St14, St6galnac6, Steap3, Stk11ip, Stk32a, Stk35, Stk40, Stmn1, Stmn2, Stmn3, Stoml1, Stt3b, Stx8, Stxbp2, Sulf2, Sumo2, Surf6, Susd2, Syngr3, Syt14, Tacc3, Tacr2, Tagln2, Tapbp, Tbc1d13,
Tbc1d17, Tbc1d19, Tbc1d9, Tbl1x, Tbl1xr1, Tbrg1, Tbx2, Tbx3, Tbx6, Tcea3, Tcf19, Tcof1, Tcp11l2, Tcp11, Tcta, Tead2, Terf1, Tfb2m, Thap11, Thbs2, Thoc1, Thrap3, Thumpd1, Tiam1, Timm13,
Tiprl, Tjp2, Tjp3, Tk1, Tk2, Tlcd1, Tle2, Tle6, Tln1, Tlx2, Tm4sf5, Tmbim4, Tmc6, Tmc8, Tmeff2, Tmem109, Tmem129, Tmem131, Tmem168, Tmem175, Tmem177, Tmem37, Tmem40, Tmem41b, Tmem50a,
Tmem50b, Tmem51, Tmem63a, Tmem63c, Tmem65, Tmem74, Tmem97, Tmod3, Tnfaip1, Tnfsf13, Tnip2, Tob2, Tomm40l, Top3a, Tpd52, Tpm4, Tpr, Tradd, Trib3, Trim14, Trim25, Trim35, Trim44, Trim46, Trim7,
Trim8, Triobp, Trip13, Trip4, Trp53, Trpm4, Trub2, Tsen34, Tspan4, Tspan9, Tspo, Ttl, Tubb2a, Tubb2b, Tubb3, Tuft1, Tulp4, Txndc9, Txnip, Txnrd2, Ubb, Ubc, Ube2c, Ube2o, Ublcp1,
Ubqln1, Uck2, Ugt1a1, Uhmk1, Uhrf1, Unc13a, Ung, Upp1, Usp10, Usp21, Usp3, Usp8, Utf1, Vasp, Vat1, Vcpip1, Vegfc, Vps37a, Vps4b, Vwc2, Wdfy3, Wee1, Wfdc2, Wnt1, Wnt8a,
Wsb1, Wsb2, Xbp1, Xpo1, Xrn2, Ybx1, Ypel3, Ywhag, Ywhah, Zbtb40, Zbtb44, Zbtb7a, Zc3h12a, Zc3h7a, Zc3hav1, Zcchc14, Zcchc7, Zfp36l1, Zfp36l2, Zfp41, Zfp42, Zfp57, Zfyve16, Zfyve28, Zic2,
Zic5, Zmynd15, Znhit1, Znhit2, Znhit3, Znrf1, Zp3, Zswim3, Zwint

Gene list: KLF4 18358816 ChIP-ChIP MESCs Mouse
Study: PMID:18358816
